Phenotype: anterior dorsal histoblast nest abdominal 1
Species: Drosophila melanogaster
Database: FlyBase phenotype annotations (phenotypic class, or the anatomical structure affected)
Description: Bilaterally-paired histoblast nest found in the epidermis of abdominal segment 1. This nest is found in an anterior dorsal position and contains approximately 15 cells.
Identifier: FBbt:00001794
Parent terms: is a anterior dorsal histoblast nest abdominal; part of larval abdominal segment 1

Genes whose perturbation gives this phenotype (1):
- Egfr (Epidermal growth factor receptor): Egfr<top-CA> PMID:28306127; Egfr<f7> PMID:28306127
